microRNA set: endosomal lumen acidification (GO:0048388)
Species: Homo sapiens
Database: miEAA, GO Annotations indirect mature

microRNAs (228):
hsa-let-7a-5p, hsa-let-7b-5p, hsa-let-7c-5p, hsa-let-7d-5p, hsa-let-7e-5p, hsa-let-7f-5p, hsa-let-7g-5p, hsa-let-7i-5p, hsa-miR-1-3p, hsa-miR-1226-3p, hsa-miR-1226-5p, hsa-miR-122b-5p, hsa-miR-1237-5p, hsa-miR-1249-5p, hsa-miR-125b-5p, hsa-miR-1273h-5p, hsa-miR-1286, hsa-miR-1299, hsa-miR-130a-3p, hsa-miR-130b-3p, hsa-miR-1321, hsa-miR-138-1-3p, hsa-miR-140-3p, hsa-miR-148b-3p, hsa-miR-149-3p,
hsa-miR-155-5p, hsa-miR-15a-5p, hsa-miR-16-2-3p, hsa-miR-17-5p, hsa-miR-1827, hsa-miR-183-3p, hsa-miR-185-5p, hsa-miR-1915-3p, hsa-miR-194-5p, hsa-miR-195-3p, hsa-miR-196a-5p, hsa-miR-196b-3p, hsa-miR-196b-5p, hsa-miR-204-3p, hsa-miR-206, hsa-miR-218-5p, hsa-miR-24-3p, hsa-miR-26b-5p, hsa-miR-299-5p, hsa-miR-301a-3p, hsa-miR-301b-3p, hsa-miR-302a-3p, hsa-miR-302b-3p, hsa-miR-302c-3p, hsa-miR-302d-3p,
hsa-miR-302e, hsa-miR-30b-3p, hsa-miR-30c-1-3p, hsa-miR-30c-2-3p, hsa-miR-31-5p, hsa-miR-3122, hsa-miR-3147, hsa-miR-3155a, hsa-miR-3155b, hsa-miR-3177-3p, hsa-miR-3182, hsa-miR-3185, hsa-miR-3195, hsa-miR-3201, hsa-miR-3202, hsa-miR-320e, hsa-miR-335-5p, hsa-miR-3609, hsa-miR-361-5p, hsa-miR-3616-5p, hsa-miR-3622a-5p, hsa-miR-3661, hsa-miR-3666, hsa-miR-3668, hsa-miR-3681-5p,
hsa-miR-3689a-3p, hsa-miR-3689b-3p, hsa-miR-3689c, hsa-miR-372-3p, hsa-miR-373-3p, hsa-miR-3913-5p, hsa-miR-3942-5p, hsa-miR-421, hsa-miR-4263, hsa-miR-4282, hsa-miR-4284, hsa-miR-4292, hsa-miR-4295, hsa-miR-4306, hsa-miR-4316, hsa-miR-4425, hsa-miR-4432, hsa-miR-4433a-5p, hsa-miR-4433b-5p, hsa-miR-4436a, hsa-miR-4458, hsa-miR-4473, hsa-miR-4484, hsa-miR-4487, hsa-miR-4488,
hsa-miR-4500, hsa-miR-450a-1-3p, hsa-miR-4510, hsa-miR-4524a-3p, hsa-miR-4530, hsa-miR-4533, hsa-miR-454-3p, hsa-miR-455-3p, hsa-miR-4635, hsa-miR-4640-3p, hsa-miR-4644, hsa-miR-4646-5p, hsa-miR-4648, hsa-miR-4671-3p, hsa-miR-4690-3p, hsa-miR-4697-5p, hsa-miR-4703-5p, hsa-miR-4704-5p, hsa-miR-4726-3p, hsa-miR-4727-3p, hsa-miR-4728-5p, hsa-miR-4735-5p, hsa-miR-4739, hsa-miR-4747-5p, hsa-miR-4756-5p,
hsa-miR-4768-3p, hsa-miR-4782-5p, hsa-miR-484, hsa-miR-486-3p, hsa-miR-5000-3p, hsa-miR-5003-5p, hsa-miR-5008-5p, hsa-miR-504-5p, hsa-miR-505-5p, hsa-miR-513b-5p, hsa-miR-516a-3p, hsa-miR-516b-3p, hsa-miR-516b-5p, hsa-miR-5196-5p, hsa-miR-519a-3p, hsa-miR-519b-3p, hsa-miR-519c-3p, hsa-miR-520a-3p, hsa-miR-520b-3p, hsa-miR-520c-3p, hsa-miR-520d-3p, hsa-miR-520e-3p, hsa-miR-539-5p, hsa-miR-548aa, hsa-miR-548ag,
hsa-miR-548ah-5p, hsa-miR-548ai, hsa-miR-548an, hsa-miR-548ap-3p, hsa-miR-548az-5p, hsa-miR-548b-3p, hsa-miR-548ba, hsa-miR-548m, hsa-miR-548n, hsa-miR-548t-3p, hsa-miR-548t-5p, hsa-miR-5582-3p, hsa-miR-564, hsa-miR-5685, hsa-miR-5692a, hsa-miR-570-5p, hsa-miR-5706, hsa-miR-573, hsa-miR-576-5p, hsa-miR-601, hsa-miR-6077, hsa-miR-6127, hsa-miR-6128, hsa-miR-6129, hsa-miR-613,
hsa-miR-6130, hsa-miR-6133, hsa-miR-6165, hsa-miR-631, hsa-miR-634, hsa-miR-6501-3p, hsa-miR-6513-5p, hsa-miR-6515-5p, hsa-miR-665, hsa-miR-6731-5p, hsa-miR-6732-3p, hsa-miR-6740-5p, hsa-miR-6756-5p, hsa-miR-6760-5p, hsa-miR-6764-5p, hsa-miR-6766-5p, hsa-miR-6768-3p, hsa-miR-6779-5p, hsa-miR-6780a-5p, hsa-miR-6785-5p, hsa-miR-6788-5p, hsa-miR-6791-5p, hsa-miR-6797-5p, hsa-miR-6799-5p, hsa-miR-6801-5p,
hsa-miR-6809-5p, hsa-miR-6832-3p, hsa-miR-6840-3p, hsa-miR-6843-3p, hsa-miR-6846-5p, hsa-miR-6848-3p, hsa-miR-6848-5p, hsa-miR-6849-5p, hsa-miR-6851-3p, hsa-miR-6873-5p, hsa-miR-6878-5p, hsa-miR-6883-5p, hsa-miR-6886-3p, hsa-miR-7106-5p, hsa-miR-7162-5p, hsa-miR-744-5p, hsa-miR-769-3p, hsa-miR-7847-3p, hsa-miR-7977, hsa-miR-8085, hsa-miR-875-3p, hsa-miR-877-5p, hsa-miR-887-5p, hsa-miR-92a-1-5p, hsa-miR-92b-5p,
hsa-miR-95-5p, hsa-miR-9500, hsa-miR-98-5p
